Organism: Mus musculus
Source: MSigDB 2026.2.Mm, GO biological process

Members (41):
- Actr3 (ARP3 actin-related protein 3)
- Alpl (alkaline phosphatase, liver/bone/kidney)
- Cdkn1b (cyclin dependent kinase inhibitor 1B)
- Ciita (class II transactivator)
- Crip1 (cysteine-rich protein 1)
- Cyb5r4 (cytochrome b5 reductase 4)
- Dusp18 (dual specificity phosphatase 18)
- Endog (endonuclease G)
- Ets1 (Ets proto-oncogene 1, transcription factor)
- Ezh2 (enhancer of zeste 2 polycomb repressive complex 2 subunit)
- Hdac2 (histone deacetylase 2)
- Hdac8 (histone deacetylase 8)
- Hif1a (hypoxia inducible factor 1, alpha subunit)
- Hnf4a (hepatic nuclear factor 4, alpha)
- Hpse (heparanase)
- Hsp90aa1 (heat shock protein 90, alpha (cytosolic), class A member 1)
- Hyal1 (hyaluronoglucosaminidase 1)
- Hyal2 (hyaluronoglucosaminidase 2)
- Hyal3 (hyaluronoglucosaminidase 3)
- Id1 (inhibitor of DNA binding 1, HLH protein)
- Jak1 (Janus kinase 1)
- Jak2 (Janus kinase 2)
- Kat7 (K(lysine) acetyltransferase 7)
- Kdm5b (lysine demethylase 5B)
- Kdm6b (KDM1 lysine (K)-specific demethylase 6B)
- Mdm2 (MDM2 proto-oncogene)
- Mef2c (myocyte enhancer factor 2C)
- Mir208b (microRNA 208b)
- Pla2g4a (phospholipase A2, group IVA (cytosolic, calcium-dependent))
- Pla2g4f (phospholipase A2, group IVF)
- Ppp2cb (protein phosphatase 2 (formerly 2A), catalytic subunit, beta isoform)
- Rpl23 (ribosomal protein L23)
- Rsrc1 (arginine/serine-rich coiled-coil 1)
- Scn3a (sodium channel, voltage-gated, type III, alpha)
- Slc1a3 (solute carrier family 1 (glial high affinity glutamate transporter), member 3)
- Slc29a1 (solute carrier family 29 (nucleoside transporters), member 1)
- Slc9a1 (solute carrier family 9 (sodium/hydrogen exchanger), member 1)
- Star (steroidogenic acute regulatory protein)
- Trp53 (transformation related protein 53)
- Vps54 (VPS54 GARP complex subunit)
- Zc3h8 (zinc finger CCCH type containing 8)

Gene list: GOBP_RESPONSE_TO_ANTIBIOTIC
response to antibiotic
Exact source: GO:0046677
